Organism: Mus musculus
Source: miEAA, miRWalk GO mature

microRNAs (1):
- mmu-miR-26b-5p

microRNA set: GO0060561 apoptotic process involved in morphogenesis
